Chloroflexus aurantiacus J-10-fl: curated Gene Ontology annotations
Source: UniProt-GOA
Evidence codes: EXP inferred from experiment; IDA direct assay; ISS sequence or structural similarity

carbon fixation by 3-hydroxypropionate cycle (biological process, GO:0043427)
- mclA (Malyl-CoA/beta-methylmalyl-CoA/citramalyl-CoA lyase): involved in, ISS
- Caur_2266 (Succinyl-CoA--D-citramalate CoA-transferase): involved in, ISS
- smtA (Succinyl-CoA--L-malate CoA-transferase alpha subunit): involved in, ISS
- mch (Beta-methylmalyl-CoA dehydratase): involved in, IDA PMID:18065535
- smtB (Succinyl-CoA--L-malate CoA-transferase beta subunit): involved in, ISS
- ccl ((R)-citramalyl-CoA lyase): involved in, IDA PMID:17259315
- mct (2-methylfumaryl-CoA isomerase): involved in, IDA PMID:19955419

glycerol metabolic process (biological process, GO:0006071)
- glpK (Glycerol kinase): involved in, ISS

glyoxylate catabolic process (biological process, GO:0009436)
- mch: involved in, IDA PMID:18065535
- ccl: involved in, IDA PMID:17259315

photosynthetic electron transport chain (biological process, GO:0009767)
- Caur_1950 (Auracyanin-B): involved in, IDA PMID:12589566
- Caur_3248 (Auracyanin-A): involved in, IDA PMID:12589566

(S)-citramalyl-CoA lyase activity (molecular function, GO:0047777)
- mclA: enables, ISS

CoA-transferase activity (molecular function, GO:0008410)
- Caur_2266: enables, ISS
- smtA: enables, ISS
- smtB: enables, ISS

copper ion binding (molecular function, GO:0005507)
- Caur_1950: enables, IDA PMID:1313011

glycerol kinase activity (molecular function, GO:0004370)
- glpK: enables, ISS

homoserine O-acetyltransferase activity (molecular function, GO:0004414)
- metXA (Homoserine O-acetyltransferase): enables, EXP PMID:28581482

intramolecular acyltransferase activity (molecular function, GO:0016867)
- mct: enables, IDA PMID:19955419

malyl-CoA lyase activity (molecular function, GO:0050083)
- mclA: enables, ISS

metal ion binding (molecular function, GO:0046872)
- mclA: enables, ISS

oxidoreductase activity (molecular function, GO:0016491)
- Caur_1950: enables, IDA PMID:12589566
- Caur_3248: enables, IDA PMID:12589566

oxo-acid-lyase activity (molecular function, GO:0016833)
- mch: enables, IDA PMID:18065535
- ccl: enables, IDA PMID:17259315

phosphopyruvate hydratase activity (molecular function, GO:0004634)
- eno (Enolase): enables, EXP PMID:26082925

plasma membrane (cellular component, GO:0005886)
- Caur_1950: located in, IDA PMID:1313011
